# sodium ion transport

Organism: Aspergillus nidulans FGSC A4
Source: Gene Ontology annotations
Aspect: biological process
Evidence codes: IBA biological aspect of ancestor; IEA electronic annotation

The directed movement of sodium ions (Na+) into, out of or within a cell, or between cells, by means of some agent such as a transporter or pore.

Genes annotated directly (6):
- ANIA_06642 (Na(+)-exporting P-type ATPase enaA): involved in, IBA
- ANIA_10982 (putative potassium/sodium P-type ATPase): involved in, IBA
- ANIA_01628 (Na(+)-exporting P-type ATPase enaB): involved in, IBA
- ANIA_02288 (bifunctional K:H/Na:H antiporter NHX1): involved in, IEA
- ANIA_07250 (protein nha1): involved in, IEA
- ANIA_06986 (calcium/hydrogen antiporter): involved in, IEA

Further genes annotated to more specific terms (9):
ANIA_01920 ANIA_03781 ANIA_04131 ANIA_05035 ANIA_05187 ANIA_08956 ANIA_08966 ANIA_10343 ANIA_11011

Identifier: GO:0006814
Synonyms: sodium transport
Parent terms: is a metal ion transport
Child terms with annotated genes: sodium ion transmembrane transport (14)
